sterol ester esterase activity
Danio rerio, Gene Ontology annotations

Catalysis of the reaction: a sterol ester + H2O = a fatty acid + a sterol + H+.

Identifier: GO:0004771
Synonyms: sterol esterase activity
Parent terms: is a lipase activity; is a carboxylic ester hydrolase activity
Aspect: molecular function
Evidence codes: IBA biological aspect of ancestor; IEA electronic annotation

Genes annotated directly (4):
- cel.1 (carboxyl ester lipase, tandem duplicate 1): enables, IEA
- cel.2 (carboxyl ester lipase, tandem duplicate 2): enables, IEA
- lipea (lipase E, hormone sensitive type a): enables, IBA
- lipeb (lipase E, hormone sensitive type b): enables, IBA
